Organism: Homo sapiens
Source: Harmonizome dataset Reactome Pathways 2024
Set type: pathway
Association: protein-pathway associations from curated pathways
Measurement: association by literature curation

Genes (50):
ACTB, ACTG1, AP2M1, CLTA, CLTB, CLTC, CLTCL1, DAB2, DNM1, DNM2, GJA1, GJA10, GJA3, GJA4, GJA5, GJA8, GJA9, GJB1, GJB2, GJB3, GJB4, GJB5, GJB6, GJB7, GJC1,
GJC2, GJD2, GJD3, GJD4, MYO6, SRC, TJP1, TUBA1A, TUBA1B, TUBA1C, TUBA3C, TUBA3E, TUBA4A, TUBA4B, TUBA8, TUBAL3, TUBB1, TUBB2A, TUBB2B, TUBB3, TUBB4A, TUBB4B, TUBB6, TUBB8, TUBB8B

Gene list: Gap junction trafficking and regulation
Link: https://reactome.org/PathwayBrowser/#/R-HSA-157858
